Organism: Mus musculus
Source: Rat Genome Database disease ontology annotations
Evidence codes: IAGP association of genotype and phenotype; ISO sequence orthology

Genes annotated directly (2):
- Tgds (TDP-glucose 4,6-dehydratase): IAGP from MouseDO; ISO from OMIM; ISO from ClinVar PMID:25480037
- Kynu (kynureninase): ISO from ClinVar PMID:25741868

Disease: Catel Manzke syndrome
A bone disease that is characterized by the Pierre Robin anomaly, which comprises cleft palate, glossoptosis, and micrognathia, and a unique form of bilateral hyperphalangy in which there is an accessory bone inserted between the second metacarpal and its corresponding proximal phalanx, resulting in radial deviation of the index finger and that has material basis in homozygous or compound heterozygous mutation in the TGDS gene on chromosome 13q32.
Identifier: DOID:0081122
Synonyms: CATMANS; hyperphalangy-clinodactyly of index finger with Pierre Robin syndrome; Index Finger Anomaly With Pierre Robin Syndrome; MICROGNATHIA DIGITAL SYNDROME; Palatodigital syndrome, Catel-Manzke type; Pierre Robin syndrome with hyperphalangy and clinodactyly
Parent terms: is a bone disease; is a Weissenbacher-Zweymuller syndrome; is a Congenital Hand Deformities
